# negative regulation of T cell mediated immunity (GO:0002710)

Organism: Mus musculus
Source: miEAA, GO Annotations indirect mature

microRNAs (1):
- mmu-miR-297a-5p
